Organism: Drosophila melanogaster
Source: Alliance of Genome Resources disease annotations
Evidence codes: IEA electronic annotation

Associated genes (53):
- Alp1 (Alkaline phosphatase 1): marker via orthology, IEA based on ALPI (Hsa)
- Alp10 (Alkaline phosphatase 10): marker via orthology, IEA based on ALPI (Hsa)
- Alp11 (Alkaline phosphatase 11): marker via orthology, IEA based on ALPI (Hsa)
- Alp12 (Alkaline phosphatase 12): marker via orthology, IEA based on ALPI (Hsa)
- Alp2 (Alkaline phosphatase 2): marker via orthology, IEA based on ALPI (Hsa)
- Alp4 (Alkaline phosphatase 4): marker via orthology, IEA based on ALPI (Hsa)
- Alp5 (Alkaline phosphatase 5): marker via orthology, IEA based on ALPI (Hsa)
- Alp6 (Alkaline phosphatase 6): marker via orthology, IEA based on ALPI (Hsa)
- Alp7 (Alkaline phosphatase 7): marker via orthology, IEA based on ALPI (Hsa)
- Alp8 (Alkaline phosphatase 8): marker via orthology, IEA based on ALPI (Hsa)
- Alp9 (Alkaline phosphatase 9): marker via orthology, IEA based on ALPI (Hsa)
- bnl (branchless): marker via orthology, IEA based on FGF7 (Hsa)
- CCAP-R (Crustacean cardioactive peptide receptor): implicated via orthology, IEA based on NPSR1 (Hsa)
- CG10226 (uncharacterized protein): implicated via orthology, IEA based on ABCB1 (Hsa)
- CG14882 (uncharacterized protein): implicated via orthology, IEA based on MTRR (Hsa)
- CG34355 (uncharacterized protein): marker via orthology, IEA based on THBD (Hsa)
- CG7497 (uncharacterized protein): implicated via orthology, IEA based on PTGER4 (Hsa)
- Cyp12a4 (Cytochrome P450 12a4): implicated via orthology, IEA based on CYP24A1 (Hsa)
- Cyp12a5 (Cytochrome P450 12a5): implicated via orthology, IEA based on CYP24A1 (Hsa)
- Cyp12b2 (Cytochrome P450 12b2): implicated via orthology, IEA based on CYP24A1 (Hsa)
- Cyp12c1 (Cytochrome P450 12c1): implicated via orthology, IEA based on CYP24A1 (Hsa)
- Cyp12d1-d (Cytochrome P450 12d1 distal): implicated via orthology, IEA based on CYP24A1 (Hsa)
- Cyp12d1-p (Cytochrome P450 12d1 proximal): implicated via orthology, IEA based on CYP24A1 (Hsa)
- Cyp12e1 (Cytochrome P450 12e1): implicated via orthology, IEA based on CYP24A1 (Hsa)
- Cyp301a1 (Cytochrome P450 301a1): implicated via orthology, IEA based on CYP24A1 (Hsa)
- Cyp49a1 (Cytochrome P450 49a1): implicated via orthology, IEA based on CYP24A1 (Hsa)
- Duox (Dual oxidase): marker via orthology, IEA based on DUOX2 (Hsa)
- Eph (Eph receptor tyrosine kinase): implicated via orthology, IEA based on Ephb2 (Rno)
- fw (furrowed): marker via orthology, IEA based on SELP (Hsa)
- Gpxl (Glutathione peroxidase-like): marker via orthology, IEA based on GPX1 (Hsa)
- GstT1 (Glutathione S transferase T1): implicated via orthology, IEA based on GSTT1 (Hsa)
- GstT2 (Glutathione S transferase T2): implicated via orthology, IEA based on GSTT1 (Hsa)
- GstT3 (Glutathione S transferase T3): implicated via orthology, IEA based on GSTT1 (Hsa)
- GstT4 (Glutathione S transferase T4): implicated via orthology, IEA based on GSTT1 (Hsa)
- Hml (Hemolectin): marker via orthology, IEA based on Muc2 (Rno)
- hop (hopscotch): implicated via orthology, IEA based on JAK2 (Hsa)
- Hsp110 (Heat shock protein 110): marker via orthology, IEA based on HSPA4 (Hsa)
- HtrA2 (HTRA2-related serine protease): marker via orthology, IEA based on HTRA1 (Hsa)
- InR (Insulin-like receptor): marker via orthology, IEA based on IGF1R (Hsa)
- knk (knickkopf): marker via orthology, IEA based on THBD (Hsa)
- Mdr49 (Multi drug resistance 49): implicated via orthology, IEA based on ABCB1 (Hsa)
- Mdr50 (Multi drug resistance 50): implicated via orthology, IEA based on ABCB1 (Hsa)
- Mdr65 (Multi drug resistance 65): implicated via orthology, IEA based on ABCB1 (Hsa)
- Mp (Multiplexin): marker via orthology, IEA based on Col18a1 (Rno)
- Mvl (Malvolio): implicated via orthology, IEA based on SLC11A1 (Hsa)
- nAChRalpha5 (nicotinic Acetylcholine Receptor alpha5): marker via orthology, IEA based on CHRNA7 (Hsa)
- nAChRalpha6 (nicotinic Acetylcholine Receptor alpha6): marker via orthology, IEA based on CHRNA7 (Hsa)
- nAChRalpha7 (nicotinic Acetylcholine Receptor alpha7): marker via orthology, IEA based on CHRNA7 (Hsa)
- Octbeta2R (Octopamine beta2 receptor): marker via orthology, IEA based on Adrb2 (Rno)
- Octbeta3R (Octopamine beta3 receptor): marker via orthology, IEA based on Adrb2 (Rno)
- phu (phurba tashi): marker via orthology, IEA based on ALPI (Hsa)
- Pvr (PDGF- and VEGF-receptor related): marker via orthology, IEA based on KDR (Hsa)
- Rho1 (Rho1): implicated via orthology, IEA based on RHO1 (Sce)

Disease: ulcerative colitis
A colitis that is predominantly confined to the mucosa located in colon and includes characteristic ulcers, or open sores.
Identifier: DOID:8577
Synonyms: colitis gravis; Idiopathic Proctocolitis; inflammatory bowel disease, ulcerative colitis type
Parent terms: is a autoimmune disease of gastrointestinal tract; is a colitis; is a primary immunodeficiency disease
